regulation of non-canonical NF-kappaB signal transduction
Mus musculus, Gene Ontology annotations

Any process that modulates the frequency, rate or extent of the non-canonical NF-kappaB signaling cascade.

Identifier: GO:1901222
Synonyms: regulation of NIK/NF-kappaB cascade; regulation of NIK/NF-kappaB signaling; regulation of non-canonical NF-KB signaling; regulation of noncanonical NF-kappaB signaling; regulation of noncanonical nuclear factor kappaB (NF-kappaB) pathway
Parent terms: is a regulation of intracellular signal transduction
Regulates: regulates non-canonical NF-kappaB signal transduction
Child terms with annotated genes: negative regulation of non-canonical NF-kappaB signal transduction (33); positive regulation of non-canonical NF-kappaB signal transduction (66)
Aspect: biological process
Evidence codes: IBA biological aspect of ancestor; IEA electronic annotation; IGI genetic interaction; IMP mutant phenotype; ISO sequence orthology; ISS sequence or structural similarity

Genes annotated directly (10):
- Birc2 (baculoviral IAP repeat-containing 2): acts upstream of or within, IGI with Birc3 PMID:18621737 | involved in, IEA
- Tek (TEK receptor tyrosine kinase): acts upstream of or within, IGI with Angpt1 PMID:20060382
- Bcl3 (B cell leukemia/lymphoma 3): involved in, IBA; IEA
- Rassf2 (Ras association (RalGDS/AF-6) domain family member 2): acts upstream of or within, IMP PMID:22227519 | involved in, IBA
- Eda (ectodysplasin-A): involved in, ISS; IEA; ISO
- Nol3 (nucleolar protein 3 (apoptosis repressor with CARD domain)): involved in, IMP PMID:24440909
- Birc3 (baculoviral IAP repeat-containing 3): acts upstream of or within, IGI with Birc2 PMID:18621737 | involved in, IEA
- Akip1 (A kinase interacting protein 1): involved in, IEA
- Ptpn22 (protein tyrosine phosphatase, non-receptor type 22 (lymphoid)): involved in, IMP (part of cellular response to muramyl dipeptide; occurs in myeloid dendritic cell) PMID:23991106; IBA; ISO
- Lime1 (Lck interacting transmembrane adaptor 1): acts upstream of or within, IMP PMID:16249387

Further genes annotated to more specific terms (90):
Actn4, Adgrg3, Adipor1, Adissp, Ager, Ago1, Ago3, Ank3, App, C1qtnf3, C1qtnf4, Calr, Capn1, Ccl19, Ccn3, Cd86, Cpne1, Crebbp, Cyld, Dab2ip, Ddx3x, Edar, Edaradd, Edn1, Eif2ak2,
Fbxw11, Foxj1, Glrx, Grem1, Havcr2, Hdac7, Hmgb1, Ifi35, Il18, Il18r1, Il1b, Laptm5, Litaf, Lrrc19, Map3k7, Mkrn2, Ndufc2, Nfkbia, Nlrc3, Nlrp12, Nlrp3, Nmi, Nod1, Nod2, Nr3c2,
Pdcd4, Peli1, Phb1, Phb2, Ppm1a, Ppm1b, Ptp4a3, Pycard, Rbck1, Rc3h1, Rc3h2, Rela, Ripk1, Rps3, Rtkn2, Sash1, Sharpin, Smpd3, Sphk1, Spi1, Tcim, Terf2ip, Tnf, Tnfrsf11a, Tnfsf11,
Tnfsf14, Traf1, Trem2, Trim15, Trim21, Trim26, Trim44, Trim55, Trim56, Trim60, Trip6, Uaca, Uxt, Vcp, Zc3h12a
